# Joubert syndrome 22

Organism: Drosophila melanogaster
Source: Alliance of Genome Resources disease annotations
Evidence codes: IEA electronic annotation

A Joubert syndrome that has material basis in homozygous mutation in the PDE6D gene on chromosome 2q37.

Associated genes (1):
- PrBP (Prenyl-binding protein): implicated via orthology, IEA based on PDE6D (Hsa)

Identifier: DOID:0110991
Synonyms: JBTS22; PDE6D-RELATED CONDITION
Parent terms: is a Joubert syndrome
